Organism: Homo sapiens
Source: Probes & Drugs

Targets (5):
- FTL (ferritin light chain): biochemical pActivity 4.5
- GAA (alpha glucosidase): biochemical pActivity 4.4
- LMNA (lamin A/C): biochemical pActivity 4.95
- POLB (DNA polymerase beta): biochemical pActivity 6.8
- RORC (RAR related orphan receptor C): biochemical pActivity 5.45

Compound: PD230157
